Gene list: adenoviruses
Species: Homo sapiens
Database: Harmonizome dataset GeneRIF Biological Term Annotations
Set type: biological term
Association: gene-biological term associations from literature-supported statements describing functions of genes
Measurement: association by literature curation

Genes (18):
- ATR (ATR checkpoint kinase)
- CD46 (CD46 molecule)
- CXADR (CXADR cell adhesion molecule)
- CYP19A1 (cytochrome P450 family 19 subfamily A member 1)
- DSG2 (desmoglein 2)
- EGFR (epidermal growth factor receptor)
- F9 (coagulation factor IX)
- FAS (Fas cell surface death receptor)
- FCGR2A (Fc gamma receptor IIa)
- FCGR3A (Fc gamma receptor IIIa)
- HRAS (HRas proto-oncogene, GTPase)
- IL24 (interleukin 24)
- MRE11 (MRE11 double strand break repair nuclease)
- NBN (nibrin)
- RAD50 (RAD50 double strand break repair protein)
- TNFRSF10A (TNF receptor superfamily member 10a)
- TNFRSF10B (TNF receptor superfamily member 10b)
- TP53 (tumor protein p53)
